Phenotype: epididymis fibrosis
Species: Mus musculus
Database: Mouse Genome Informatics, Mammalian Phenotype annotations of single-gene genotypes
Description: invasion of fibrous connective tissue into the epididymis, often resulting from inflammation or injury
Identifier: MP:0014188
Synonyms: epididymal fibrosis
Parent terms: is a abnormal epididymis morphology

Genes whose perturbation gives this phenotype (1):
- Gt(ROSA)26Sor (gene trap ROSA 26, Philippe Soriano): Gt(ROSA)26Sor<tm1.1(Loxl2)Acan>/Gt(ROSA)26Sor<tm1.1(Loxl2)Acan> PMID:25759215
